Gene set: ZC3H8
Species: Homo sapiens
Database: Enrichr library BioPlex 2017
Set type: proteins that physically interact with the named protein or belong to its complex
Resource: http://bioplex.hms.harvard.edu/

Genes (15):
THUMPD1, E4F1, LARP7, RPL26L1, ZCRB1, H1-1, MACROH2A2, ZC3H3, SYNCRIP, C8orf33, RPS8, H1-6, RPL7, FGF8, TUBA8
